Warburg micro syndrome
Homo sapiens, Enrichr library Jensen DISEASES

Set type: genes associated with a disease
Resource: http://diseases.jensenlab.org/

Genes (16):
TBC1D20, RAB18, CKAP4, RABGAP1, RAB3GAP1, CDKL5, ALDH18A1, TBC1D1, RAB2A, CRYBB3, RAB3A, RAB3GAP2, ZRANB3, ATP10A, GOLGA6L2, RAB1B
